NFKB2 (nuclear factor kappa B subunit 2) (part 1 of 3)
Homo sapiens, TFLink, small- and large-scale evidence

Targets (10633):
A1BG, A2M, A4GALT, AAAS, AACS, AAGAB, AAK1, AAMDC, AAMP, AANAT, AAR2, AARS1, AARS2, AARSD1, AASDH, AASDHPPT, AATF, ABAT, ABCA1, ABCA12, ABCA13, ABCA2, ABCA4, ABCA5, ABCA6,
ABCA7, ABCB10, ABCB11, ABCB4, ABCB6, ABCB8, ABCB9, ABCC12, ABCC3, ABCC5, ABCD1, ABCD2, ABCD3, ABCD4, ABCE1, ABCF1, ABCF2, ABCF3, ABCG1, ABCG4, ABHD10, ABHD12, ABHD13, ABHD14A, ABHD14A-ACY1,
ABHD14B, ABHD15, ABHD16A, ABHD17A, ABHD17B, ABHD17C, ABHD18, ABHD3, ABHD4, ABHD5, ABHD6, ABHD8, ABI1, ABI2, ABI3, ABITRAM, ABL1, ABL2, ABLIM1, ABLIM2, ABLIM3, ABR, ABRAXAS1, ABRAXAS2, ABT1,
ABTB2, ACAA1, ACAA2, ACACA, ACAD10, ACAD11, ACAD9, ACADM, ACADS, ACADSB, ACAN, ACAP1, ACAP2, ACAP3, ACAT2, ACBD3, ACBD4, ACBD6, ACCS, ACD, ACER2, ACER3, ACHE, ACIN1, ACKR1,
ACKR2, ACKR3, ACLY, ACO1, ACO2, ACOT11, ACOT7, ACOT9, ACOX1, ACOX3, ACOXL, ACP1, ACP2, ACP3, ACP6, ACSBG2, ACSF2, ACSF3, ACSL1, ACSL3, ACSL4, ACSL5, ACSL6, ACSM3, ACSS1,
ACTA2, ACTB, ACTG1, ACTL6A, ACTMAP, ACTN1, ACTN3, ACTN4, ACTR10, ACTR1A, ACTR1B, ACTR2, ACTR3, ACTR3B, ACTR3C, ACTR6, ACTR8, ACVR1, ACVR1B, ACVR2A, ACVR2B, ACY1, ACY3, ACYP1, ACYP2,
ADA, ADA2, ADAD2, ADAM15, ADAM17, ADAM18, ADAM19, ADAM22, ADAM23, ADAM28, ADAM29, ADAM8, ADAM9, ADAMTS10, ADAMTS12, ADAMTS13, ADAMTS4, ADAMTS6, ADAMTS7, ADAMTSL5, ADAP1, ADAP2, ADAR, ADARB2, ADAT1,
ADAT3, ADCK1, ADCK2, ADCK5, ADCY3, ADCY5, ADCY7, ADD1, ADD2, ADD3, ADGRA2, ADGRA3, ADGRB2, ADGRB3, ADGRD1, ADGRE3, ADGRE5, ADGRF3, ADGRG1, ADGRL1, ADH5, ADH6, ADHFE1, ADI1, ADIPOR1,
ADIPOR2, ADISSP, ADK, ADNP, ADNP2, ADO, ADORA1, ADORA2A, ADPGK, ADPRH, ADPRM, ADPRS, ADRA2B, ADRB1, ADRM1, ADSS1, AEBP2, AEN, AFAP1L2, AFF1, AFF3, AFF4, AFG1L, AFG2A, AFG2B,
AFG3L2, AFMID, AFTPH, AGA, AGAP1, AGAP2, AGAP3, AGBL2, AGBL3, AGBL5, AGFG1, AGFG2, AGGF1, AGK, AGL, AGO1, AGO2, AGO3, AGPAT1, AGPAT2, AGPAT3, AGPAT5, AGPS, AGR2, AGRN,
AGTPBP1, AHCTF1, AHCY, AHCYL1, AHCYL2, AHI1, AHNAK, AHR, AHRR, AHSA1, AHSA2P, AIDA, AIF1L, AIFM1, AIG1, AIM2, AIMP1, AIMP2, AIRIM, AJUBA, AK2, AK3, AK4, AK6, AK8,
AKAP1, AKAP10, AKAP11, AKAP12, AKAP13, AKAP17A, AKAP19, AKAP3, AKAP4, AKAP6, AKAP7, AKAP8, AKAP8L, AKAP9, AKIP1, AKIRIN1, AKIRIN2, AKNA, AKR1A1, AKR1B1, AKR1B15, AKR7A2, AKT1, AKT1S1, AKT2,
AKT3, ALAD, ALAS1, ALDH18A1, ALDH1A2, ALDH1B1, ALDH3A2, ALDH4A1, ALDH5A1, ALDH6A1, ALDH7A1, ALDH9A1, ALDOA, ALDOC, ALG1, ALG10, ALG10B, ALG11, ALG13, ALG14, ALG1L2, ALG2, ALG3, ALG5, ALG6,
ALG8, ALG9, ALKBH1, ALKBH2, ALKBH4, ALKBH5, ALKBH6, ALKBH7, ALMS1, ALOX12, ALOX15, ALOX5AP, ALOXE3, ALPK1, ALPK2, ALPL, ALS2, ALYREF, AMACR, AMD1, AMDHD1, AMDHD2, AMER1, AMFR, AMIGO3,
AMN1, AMOT, AMPD2, AMPD3, AMZ2, ANAPC10, ANAPC11, ANAPC13, ANAPC15, ANAPC16, ANAPC2, ANAPC4, ANAPC5, ANAPC7, ANGEL1, ANGEL2, ANGPTL4, ANGPTL6, ANK1, ANK2, ANK3, ANKAR, ANKFY1, ANKH, ANKHD1,
ANKIB1, ANKLE1, ANKLE2, ANKMY1, ANKMY2, ANKRA2, ANKRD10, ANKRD11, ANKRD12, ANKRD13A, ANKRD13B, ANKRD13D, ANKRD16, ANKRD17, ANKRD22, ANKRD23, ANKRD24, ANKRD26, ANKRD27, ANKRD28, ANKRD31, ANKRD33B, ANKRD34A, ANKRD36, ANKRD36B,
ANKRD39, ANKRD40, ANKRD42, ANKRD44, ANKRD46, ANKRD49, ANKRD52, ANKRD53, ANKRD54, ANKRD6, ANKRD63, ANKRD65, ANKRD9, ANKS1A, ANKS3, ANKS6, ANKUB1, ANKZF1, ANLN, ANO10, ANO3, ANO6, ANO8, ANO9, ANP32A,
ANP32B, ANP32E, ANTKMT, ANTXR1, ANTXR2, ANTXRL, ANXA13, ANXA2, ANXA2R, ANXA3, ANXA4, ANXA5, ANXA6, ANXA7, AOAH, AOPEP, AP1AR, AP1B1, AP1G1, AP1G2, AP1M1, AP1S1, AP1S2, AP1S3, AP2A1,
AP2A2, AP2B1, AP2S1, AP3B1, AP3B2, AP3M1, AP3M2, AP3S1, AP3S2, AP4B1, AP4E1, AP4M1, AP4S1, AP5B1, AP5M1, AP5S1, AP5Z1, APAF1, APBA1, APBA3, APBB1, APBB2, APBB3, APC, APC2,
APEH, APEX1, APH1A, API5, APIP, APLF, APLP1, APMAP, APOA1, APOBEC3A, APOBEC3B, APOBEC3C, APOBEC3D, APOBEC3G, APOBEC3H, APOBR, APOL2, APOL3, APOL6, APOLD1, APOM, APOO, APP, APPBP2, APPL1,
APPL2, APRT, APTX, AQP3, AQP7, AQR, ARAF, ARAP1, ARAP2, ARAP3, ARB2A, ARCN1, AREL1, ARF1, ARF3, ARF4, ARF5, ARF6, ARFGAP1, ARFGAP2, ARFGAP3, ARFGEF3, ARFIP1, ARFIP2, ARFRP1,
ARG2, ARGLU1, ARHGAP1, ARHGAP11B, ARHGAP12, ARHGAP15, ARHGAP17, ARHGAP18, ARHGAP19, ARHGAP21, ARHGAP22, ARHGAP24, ARHGAP25, ARHGAP26, ARHGAP27, ARHGAP28, ARHGAP30, ARHGAP31, ARHGAP32, ARHGAP33, ARHGAP4, ARHGAP40, ARHGAP42, ARHGAP45, ARHGAP5,
ARHGAP6, ARHGAP9, ARHGDIA, ARHGDIB, ARHGEF1, ARHGEF10, ARHGEF11, ARHGEF12, ARHGEF17, ARHGEF2, ARHGEF28, ARHGEF3, ARHGEF37, ARHGEF38, ARHGEF39, ARHGEF40, ARHGEF7, ARHGEF9, ARID1A, ARID1B, ARID2, ARID3A, ARID3B, ARID4A, ARID4B,
ARID5A, ARIH1, ARIH2, ARK2N, ARL1, ARL10, ARL11, ARL13B, ARL14EP, ARL15, ARL16, ARL2, ARL2-SNX15, ARL2BP, ARL4D, ARL5A, ARL5B, ARL6, ARL6IP1, ARL6IP4, ARL6IP5, ARL6IP6, ARL8A, ARL8B, ARMC1,
ARMC10, ARMC12, ARMC2, ARMC5, ARMC6, ARMC7, ARMC9, ARMCX3, ARMCX5, ARMCX6, ARMH1, ARMH3, ARMH4, ARNT2, ARPC1A, ARPC1B, ARPC3, ARPC5, ARPC5L, ARPP19, ARRB1, ARRB2, ARRDC2, ARRDC3, ARSG,
ARSK, ARSL, ARTN, ARV1, ARVCF, ASAH1, ASAH2B, ASAP1, ASAP2, ASB1, ASB2, ASB3, ASB6, ASB7, ASB8, ASCC1, ASCC2, ASCC3, ASCL1, ASDURF, ASF1A, ASF1B, ASH1L, ASH2L, ASIC1,
ASL, ASMTL, ASNSD1, ASPHD1, ASPHD2, ASPM, ASPSCR1, ASRGL1, ASTE1, ASTL, ASTN2, ASXL1, ASXL2, ATAD1, ATAD2, ATAD2B, ATAD3A, ATAD3B, ATAD3C, ATAD5, ATAT1, ATF2, ATF3, ATF4, ATF5,
ATF6, ATF6B, ATF7-NPFF, ATF7IP, ATF7IP2, ATG10, ATG101, ATG12, ATG13, ATG16L1, ATG16L2, ATG3, ATG4A, ATG4B, ATG4C, ATG7, ATG9A, ATIC, ATL1, ATL2, ATM, ATMIN, ATN1, ATOH8, ATOSA,
ATOSB, ATOX1, ATP10D, ATP11A, ATP11B, ATP11C, ATP13A1, ATP13A2, ATP13A3, ATP13A4, ATP1A1, ATP1A3, ATP1A4, ATP1B1, ATP1B3, ATP23, ATP2A1, ATP2A2, ATP2A3, ATP2B1, ATP2B4, ATP2C1, ATP5F1A, ATP5F1B, ATP5F1D,
ATP5F1E, ATP5IF1, ATP5MC3, ATP5ME, ATP5MF, ATP5MF-PTCD1, ATP5MG, ATP5MK, ATP5PB, ATP5PD, ATP5PF, ATP5PO, ATP6AP1, ATP6AP2, ATP6V0A1, ATP6V0A2, ATP6V0B, ATP6V0C, ATP6V0D1, ATP6V0E2, ATP6V1A, ATP6V1B2, ATP6V1C1, ATP6V1D, ATP6V1E1,
ATP6V1E2, ATP6V1F, ATP6V1G1, ATP6V1G2, ATP6V1G2-DDX39B, ATP6V1H, ATP7A, ATP7B, ATP8A1, ATP8B2, ATP8B3, ATP8B4, ATP9B, ATPAF1, ATPAF2, ATPSCKMT, ATR, ATRAID, ATRIP, ATRN, ATRNL1, ATRX, ATXN1, ATXN1L, ATXN2,
ATXN2L, ATXN3, ATXN7, ATXN7L2, ATXN7L3, ATXN7L3B, AUNIP, AUP1, AURKAIP1, AURKB, AUTS2, AVEN, AVL9, AVPI1, AVPR2, AXDND1, AXIN1, AXIN2, AXL, AZI2, AZIN1, AZIN2, B2M, B3GALNT2, B3GALT4,
B3GAT3, B3GLCT, B3GNT2, B3GNT3, B3GNT5, B3GNT7, B4GALNT1, B4GALT1, B4GALT3, B4GALT4, B4GALT5, B4GALT6, B4GALT7, B4GAT1, B9D1, BABAM2, BACE1, BACE2, BACH1, BAD, BAG1, BAG3, BAG4, BAG5, BAG6,
BAHD1, BAIAP2, BAIAP2L1, BAIAP3, BAK1, BAMBI, BANF1, BANK1, BAP1, BAP18, BARD1, BARHL1, BASP1, BATF, BATF3, BAX, BAZ1A, BAZ1B, BAZ2A, BAZ2B, BBC3, BBIP1, BBLN, BBOF1, BBS10,
BBS12, BBS2, BBS7, BBX, BCAP29, BCAP31, BCAR1, BCAR3, BCAS2, BCAS3, BCAS4, BCAT1, BCAT2, BCDIN3D, BCKDHA, BCKDHB, BCKDK, BCL10, BCL11A, BCL11B, BCL2, BCL2L1, BCL2L11, BCL2L12, BCL2L13,
BCL2L15, BCL2L2, BCL3, BCL6, BCL6B, BCL7A, BCL7B, BCL7C, BCL9, BCL9L, BCLAF1, BCLAF3, BCO2, BCOR, BCORL1, BCS1L, BDH1, BDH2, BDNF, BDP1, BECN1, BEND3, BEND6, BET1, BET1L,
BFAR, BFSP1, BFSP2, BHLHA15, BHLHE22, BHLHE40, BICD1, BICD2, BICDL1, BICRA, BICRAL, BID, BIN1, BIN2, BIN3, BIRC2, BIRC3, BIRC5, BIRC6, BIVM, BKGD, BLCAP, BLK, BLM, BLMH,
BLNK, BLOC1S1, BLOC1S2, BLOC1S3, BLOC1S4, BLOC1S5, BLOC1S5-TXNDC5, BLOC1S6, BLTP1, BLTP2, BLTP3A, BLTP3B, BLVRA, BLVRB, BMAL1, BMAL2, BMF, BMI1, BMP1, BMP2K, BMP4, BMP8B, BMPR1B, BMPR2, BMS1,
BNIP1, BNIP2, BNIP3, BNIP3L, BNIP5, BOD1, BOD1L1, BOLA1, BOLL, BOP1, BORA, BORCS5, BORCS8, BPGM, BPHL, BPIFC, BPNT1, BPTF, BRAF, BRAP, BRAT1, BRCA1, BRCA2, BRCC3, BRD1,
BRD10, BRD2, BRD3, BRD3OS, BRD4, BRD7, BRD8, BRD9, BRF1, BRF2, BRI3, BRIP1, BRIX1, BRME1, BRMS1, BRMS1L, BROX, BRPF1, BRPF3, BRSK1, BRWD1, BRWD3, BSCL2, BSDC1, BSG,
BST2, BSX, BTAF1, BTBD1, BTBD10, BTBD19, BTBD2, BTBD3, BTBD7, BTD, BTF3, BTF3L4, BTG1, BTG2, BTK, BTN2A1, BTN2A2, BTNL8, BTNL9, BTRC, BUB1, BUB3, BUD13, BUD23, BUD31,
BYSL, BZW1, BZW2, C10orf143, C11orf24, C11orf68, C11orf71, C11orf98, C12orf42, C12orf57, C12orf60, C12orf76, C14orf119, C14orf93, C15orf40, C15orf61, C16orf46, C16orf54, C16orf86, C17orf100, C17orf58, C17orf75, C18orf21, C18orf32, C19orf12,
C19orf18, C19orf25, C19orf38, C19orf47, C19orf53, C19orf73, C19orf81, C1D, C1GALT1, C1GALT1C1, C1orf105, C1orf122, C1orf159, C1orf167, C1orf174, C1orf198, C1orf216, C1orf35, C1orf50, C1orf52, C1orf56, C1orf74, C1QBP, C1QL1, C1QL4,
C1QTNF6, C1RL, C2, C20orf144, C20orf204, C20orf96, C21orf58, C21orf91, C22orf23, C22orf39, C22orf46P, C2CD2, C2CD2L, C2CD3, C2CD4A, C2CD5, C2orf15, C2orf42, C2orf68, C2orf76, C2orf80, C2orf81, C2orf92, C3AR1, C3orf18,
C3orf38, C3orf62, C3orf86P, C4orf17, C4orf33, C4orf36, C4orf46, C4orf51, C4orf54, C5AR1, C5orf15, C5orf24, C5orf34, C5orf47, C5orf63, C6orf120, C6orf47, C6orf52, C6orf62, C6orf89, C7orf25, C8G, C8orf33, C8orf44, C8orf76,
C8orf82, C9orf40, C9orf43, C9orf72, C9orf78, C9orf85, CA11, CA12, CA13, CA5B, CA9, CAAP1, CAB39, CABIN1, CABLES1, CABLES2, CABP1, CABYR, CACFD1, CACHD1, CACNA1A, CACNA1C, CACNA1D, CACNA1G, CACNA1H,
CACNA2D1, CACNA2D4, CACNB1, CACNB2, CACNB3, CACNG2, CACNG6, CACTIN, CACUL1, CACYBP, CAD, CADPS, CADPS2, CAGE1, CALB2, CALCB, CALCOCO1, CALCOCO2, CALCRL, CALD1, CALM1, CALM2, CALM3, CALR, CALR3,
CALU, CAMK1D, CAMK1G, CAMK2A, CAMK2D, CAMK2G, CAMK2N2, CAMK4, CAMKK1, CAMKK2, CAMKMT, CAMLG, CAMP, CAMSAP1, CAMTA1, CAMTA2, CAND1, CANT1, CANX, CAP1, CAPG, CAPN1, CAPN10, CAPN12, CAPN14,
CAPN15, CAPN5, CAPN7, CAPN8, CAPNS1, CAPRIN1, CAPRIN2, CAPS2, CAPZA1, CAPZA2, CAPZB, CARD10, CARD16, CARD19, CARD8, CARD9, CARF, CARHSP1, CARINH, CARM1, CARMIL1, CARMIL2, CARNMT1, CARS1, CARS2,
CASC3, CASKIN2, CASP1, CASP10, CASP3, CASP4, CASP6, CASP7, CASP8, CASP9, CAST, CASTOR1, CASTOR2, CASTOR3P, CAT, CATIP, CATSPERD, CATSPERE, CATSPERG, CAV1, CAV2, CAV3, CAVIN3, CBFA2T2, CBFB,
CBLB, CBLL1, CBLN2, CBLN3, CBR3, CBX1, CBX2, CBX3, CBX4, CBX5, CBX6, CBX7, CBX8, CBY1, CBY2, CC2D1A, CC2D1B, CCAR1, CCAR2, CCBE1, CCDC102A, CCDC102B, CCDC106, CCDC107, CCDC110,
CCDC112, CCDC117, CCDC12, CCDC120, CCDC121, CCDC124, CCDC125, CCDC126, CCDC127, CCDC13, CCDC134, CCDC136, CCDC137, CCDC14, CCDC141, CCDC142, CCDC146, CCDC148, CCDC15, CCDC150, CCDC157, CCDC158, CCDC159, CCDC163, CCDC167,
CCDC169, CCDC170, CCDC171, CCDC174, CCDC175, CCDC177, CCDC18, CCDC180, CCDC184, CCDC186, CCDC187, CCDC191, CCDC194, CCDC24, CCDC28B, CCDC3, CCDC30, CCDC32, CCDC33, CCDC34, CCDC38, CCDC39, CCDC42, CCDC43, CCDC47,
CCDC51, CCDC57, CCDC59, CCDC6, CCDC61, CCDC62, CCDC66, CCDC69, CCDC7, CCDC71, CCDC74A, CCDC77, CCDC82, CCDC83, CCDC85A, CCDC85B, CCDC85C, CCDC86, CCDC88A, CCDC88B, CCDC88C, CCDC9, CCDC90B, CCDC91, CCDC92,
CCDC93, CCDC97, CCDC9B, CCHCR1, CCL1, CCL21, CCL22, CCL24, CCL25, CCL27, CCL3, CCL3L1, CCL4, CCL5, CCM2, CCNA1, CCNA2, CCNB1, CCNB1IP1, CCNB2, CCNB3, CCNC, CCND1, CCND2, CCND3,
CCNDBP1, CCNE1, CCNE2, CCNG1, CCNG2, CCNH, CCNI, CCNI2, CCNJ, CCNJL, CCNK, CCNL1, CCNL2, CCNQ, CCNT1, CCNYL1, CCP110, CCPG1, CCR1, CCR10, CCR4, CCR5, CCR7, CCR8, CCSER2,
CCT2, CCT3, CCT4, CCT5, CCT6A, CCT6B, CCT7, CCZ1, CCZ1B, CD101, CD151, CD163L1, CD164, CD19, CD200R1, CD22, CD226, CD244, CD27, CD274, CD28, CD2AP, CD2BP2, CD300A, CD300LF,
CD300LG, CD320, CD36, CD37, CD40, CD40LG, CD46, CD48, CD53, CD55, CD58, CD59, CD6, CD63, CD68, CD69, CD7, CD70, CD72, CD74, CD79A, CD79B, CD80, CD81, CD82,
CD83, CD86, CD8A, CD96, CD99, CDADC1, CDAN1, CDC123, CDC14A, CDC14B, CDC16, CDC20, CDC20B, CDC23, CDC25B, CDC25C, CDC26, CDC27, CDC34, CDC37, CDC37L1, CDC40, CDC42, CDC42BPB, CDC42BPG,
CDC42EP3, CDC42EP4, CDC42SE1, CDC42SE2, CDC45, CDC50A, CDC5L, CDC6, CDC7, CDC73, CDCA2, CDCA3, CDCA4, CDCA5, CDCA7, CDCA7L, CDCA8, CDH1, CDH11, CDH12, CDH15, CDH18, CDH22, CDH24, CDH7,
CDHR1, CDHR3, CDIP1, CDIPT, CDK1, CDK10, CDK11A, CDK11B, CDK12, CDK13, CDK14, CDK16, CDK17, CDK18, CDK19, CDK2, CDK20, CDK2AP1, CDK2AP2, CDK4, CDK5, CDK5R1, CDK5R2, CDK5RAP1, CDK5RAP2,
CDK6, CDK7, CDK9, CDKAL1, CDKL3, CDKL5, CDKN1A, CDKN1B, CDKN2A, CDKN2C, CDKN2D, CDNF, CDON, CDPF1, CDRT4, CDS2, CDT1, CDV3, CDYL, CEACAM1, CEACAM19, CEACAM21, CEBPA, CEBPB, CEBPG,
CEBPZ, CEBPZOS, CELA2A, CELF1, CELF2, CELF3, CELF4, CELF5, CELSR1, CELSR3, CEMIP2, CEMP1, CENATAC, CENPA, CENPB, CENPBD1P, CENPC, CENPE, CENPF, CENPH, CENPK, CENPL, CENPM, CENPO, CENPP,
CENPQ, CENPS, CENPS-CORT, CENPT, CENPU, CENPV, CENPW, CEP104, CEP120, CEP126, CEP128, CEP131, CEP135, CEP15, CEP152, CEP162, CEP164, CEP170, CEP19, CEP192, CEP20, CEP250, CEP290, CEP295, CEP350,
CEP43, CEP44, CEP57, CEP57L1, CEP63, CEP68, CEP70, CEP72, CEP76, CEP83, CEP85, CEP95, CEPT1, CERCAM, CERS2, CERS4, CERS5, CERT1, CES1, CES2, CES3, CES4A, CETN2, CETN3, CFAP119,
CFAP126, CFAP184, CFAP20, CFAP206, CFAP210, CFAP251, CFAP263, CFAP276, CFAP298, CFAP298-TCP10L, CFAP36, CFAP410, CFAP418, CFAP43, CFAP52, CFAP53, CFAP54, CFAP57, CFAP61, CFAP68, CFAP73, CFAP91, CFAP92, CFAP96, CFAP97,
CFAP97D1, CFAP99, CFDP1, CFI, CFL1, CFL2, CFLAR, CFTR, CGAS, CGB2, CGB7, CGGBP1, CGRRF1, CH25H, CHAC1, CHAC2, CHAF1A, CHAF1B, CHAMP1, CHCHD1, CHCHD10, CHCHD2, CHCHD3, CHCHD4, CHCHD5,
CHCHD6, CHCHD7, CHCT1, CHD1, CHD1L, CHD2, CHD3, CHD4, CHD7, CHD8, CHD9, CHDH, CHEK1, CHEK2, CHERP, CHFR, CHI3L1, CHI3L2, CHIC2, CHID1, CHKA, CHKB, CHKB-CPT1B, CHL1, CHLSN,
CHM, CHMP1A, CHMP1B, CHMP2A, CHMP2B, CHMP3, CHMP4A, CHMP4B, CHMP5, CHMP6, CHMP7, CHORDC1, CHPF, CHPF2, CHPT1, CHRAC1, CHRM1, CHRNA1, CHRNA5, CHRNA6, CHRNA7, CHRNB1, CHRNE, CHST11, CHST15,
CHSY1, CHTF18, CHTF8, CHTOP, CHUK, CHURC1-FNTB, CIAO1, CIAO2B, CIAO3, CIAPIN1, CIB1, CIBAR1, CIC, CIDEB, CIDEC, CIITA, CILK1, CILP, CIMIP2A, CIMIP5, CIMIP6, CINP, CIP2A, CIPC, CIRBP,
CIROZ, CISD1, CISD2, CISD3, CISH, CIT, CITED2, CIZ1, CKAP2, CKAP2L, CKAP4, CKAP5, CKB, CKLF, CKLF-CMTM1, CKS1B, CLASP1, CLBA1, CLCC1, CLCF1, CLCN1, CLCN2, CLCN3, CLCN5, CLCN6,
CLCN7, CLDN1, CLDN14, CLDN16, CLDN6, CLDND1, CLEC16A, CLEC17A, CLEC19A, CLEC2D, CLEC4D, CLEC7A, CLECL1, CLGN, CLHC1, CLIC1, CLIC4, CLIC5, CLIC6, CLIP2, CLK1, CLK2, CLK3, CLK4, CLN3,
CLN5, CLN6, CLN8, CLNK, CLNS1A, CLOCK, CLP1, CLPB, CLPP, CLPTM1, CLPTM1L, CLPX, CLSPN, CLSTN1, CLTA, CLTB, CLTC, CLTCL1, CLU, CMA1, CMAS, CMC1, CMC2, CMC4, CMIP,
CMPK1, CMSS1, CMTM2, CMTM3, CMTM4, CMTR1, CMTR2, CNBD2, CNBP, CNDP2, CNEP1R1, CNGA1, CNGA4, CNGB3, CNIH1, CNIH2, CNIH3, CNKSR2, CNN2, CNNM2, CNNM3, CNNM4, CNOT1, CNOT10, CNOT11,
CNOT12, CNOT2, CNOT3, CNOT4, CNOT6, CNOT6L, CNOT7, CNOT8, CNOT9, CNP, CNPPD1, CNPY1, CNPY2, CNPY3, CNPY4, CNR1, CNST, CNTN2, CNTN4, CNTN5, CNTNAP1, CNTRL, CNTROB, COA1, COA4,
COA5, COA6, COA7, COA8, COCH, COG1, COG2, COG4, COG5, COG6, COG7, COG8, COL16A1, COL19A1, COL1A1, COL21A1, COL24A1, COL27A1, COL4A3, COL4A4, COL6A1, COL7A1, COL8A2, COL9A2, COLEC11,
COLGALT1, COMMD1, COMMD10, COMMD2, COMMD3, COMMD3-BMI1, COMMD4, COMMD5, COMMD6, COMMD8, COMMD9, COMTD1, COP1, COPA, COPB1, COPE, COPG1, COPG2, COPS2, COPS3, COPS4, COPS5, COPS6, COPS7A, COPS7B,
COPS8, COPS9, COPZ1, COPZ2, COQ10B, COQ2, COQ4, COQ5, COQ6, COQ7, COQ8A, COQ8B, COQ9, CORIN, CORO1A, CORO1B, CORO1C, CORO2A, CORO6, CORO7, COTL1, COX10, COX11, COX14, COX15,
COX16, COX17, COX18, COX19, COX20, COX4I1, COX5B, COX6A1, COX6C, COX7A2, COX7A2L, COX7C, COX8A, COXFA4, COXFA4L3, CPAMD8, CPAP, CPD, CPEB2, CPEB3, CPEB4, CPED1, CPLANE1, CPLANE2, CPLX2,
CPLX3, CPNE2, CPNE7, CPNE8, CPNE9, CPOX, CPPED1, CPSF1, CPSF2, CPSF3, CPSF4, CPSF6, CPSF7, CPT2, CPTP, CPXM1, CR1L, CRACDL, CRACR2A, CRACR2B, CRADD, CRAMP1, CRAT, CRCP, CREB1,
CREB3, CREB3L4, CREB5, CREBBP, CREBRF, CREBZF, CRELD1, CRELD2, CREM, CRIP1, CRIP2, CRIPAK, CRIPT, CRK, CRKL, CRLF1, CRLF2, CRLF3, CRLS1, CRNKL1, CROT, CRTAP, CRTC2, CRTC3, CRY2,
CRYBB2, CRYBG1, CRYM, CRYZ, CRYZL1, CS, CSAD, CSDC2, CSDE1, CSE1L, CSF1, CSF1R, CSF2, CSF2RB, CSF3, CSF3R, CSGALNACT2, CSH2, CSHL1, CSK, CSKMT, CSMD1, CSMD3, CSNK1A1, CSNK1E,
CSNK1G1, CSNK1G2, CSNK2A2, CSNK2A3, CSNK2B, CSPP1, CSRNP1, CSRNP2, CSRP2, CSTF2T, CSTF3, CSTPP1, CTBP1, CTBS, CTC1, CTCF, CTDNEP1, CTDP1, CTDSP1, CTDSP2, CTDSPL, CTDSPL2, CTH, CTHRC1, CTIF,
CTLA4, CTNNA1, CTNNA3, CTNNB1, CTNNBL1, CTNS, CTPS1, CTPS2, CTR9, CTRB2, CTSA, CTSB, CTSC, CTSF, CTSH, CTSS, CTSZ, CTTN, CTTNBP2, CTTNBP2NL, CTU1, CTU2, CTXN2, CTXN3, CUEDC1,
CUEDC2, CUL1, CUL2, CUL3, CUL4A, CUL4B, CUL5, CUL7, CUL9, CUTA, CUTC, CUX1, CWC15, CWC25, CWC27, CWF19L1, CWF19L2, CXADR, CXCL10, CXCL16, CXCL3, CXCL8, CXCR3, CXCR4, CXCR5,
CXorf58, CXXC4, CXXC5, CYB561, CYB561A3, CYB561D1, CYB561D2, CYB5A, CYB5B, CYB5D1, CYB5D2, CYB5R1, CYB5R4, CYBA, CYBC1, CYBRD1, CYC1, CYFIP1, CYFIP2, CYLD, CYP1B1, CYP20A1, CYP26A1, CYP27A1, CYP2B6,
CYP2E1, CYP2R1, CYP2W1, CYP46A1, CYP4A11, CYP4F12, CYP4V2, CYP4Z1, CYP51A1, CYREN, CYRIA, CYRIB, CYS1, CYSLTR1, CYSLTR2, CYSRT1, CYSTM1, CYTH1, CYTH2, CYTH4, CYTIP, CZIB, D2HGDH, DAAM1, DAB1,
DAB2IP, DACH1, DACT1, DAD1, DAGLA, DAGLB, DALRD3, DAND5, DAP, DAP3, DAPK1, DAPK2, DAPK3, DARS1, DARS2, DAXX, DAZAP2, DAZL, DBF4, DBF4B, DBI, DBN1, DBNDD1, DBNDD2, DBNL,
DBP, DBR1, DBT, DCAF1, DCAF11, DCAF13, DCAF15, DCAF16, DCAF17, DCAF4, DCAF5, DCAF6, DCAF7, DCAF8, DCAKD, DCBLD2, DCK, DCLK2, DCLRE1A, DCLRE1B, DCLRE1C, DCN, DCP1A, DCP1B, DCP2,
DCPH1, DCTD, DCTN1, DCTN2, DCTN3, DCTN4, DCTN5, DCTN6, DCTPP1, DCUN1D1, DCUN1D2, DCUN1D3, DCUN1D4, DDA1, DDAH2, DDB2, DDHD1, DDHD2, DDI2, DDIT3, DDIT4, DDN, DDOST, DDR1, DDR2,
DDX1, DDX10, DDX11, DDX18, DDX19A, DDX19B, DDX21, DDX24, DDX25, DDX27, DDX31, DDX39A, DDX39B, DDX3X, DDX41, DDX42, DDX47, DDX49, DDX5, DDX50, DDX51, DDX54, DDX55, DDX59, DDX6,
DDX60, DEAF1, DECR1, DECR2, DEDD, DEDD2, DEF6, DEF8, DEGS1, DEK, DELE1, DEMA1, DENND10, DENND11, DENND1A, DENND1B, DENND1C, DENND2B, DENND2C, DENND2D, DENND3, DENND4A, DENND4B, DENND4C, DENND5B,
DENND6B, DEPDC1B, DEPDC4, DEPDC5, DEPP1, DERL2, DERL3, DERPC, DESI1, DET1, DEXI, DFFA, DFFB, DGAT1, DGAT2, DGCR6L, DGCR8, DGKA, DGKD, DGKG, DGKH, DGKQ, DGKZ, DGLUCY, DGUOK,
DHCR7, DHDDS, DHFR, DHODH, DHPS, DHRS1, DHRS11, DHRS12, DHRS13, DHRS4, DHRS7, DHRS7B, DHRSX, DHTKD1, DHX15, DHX29, DHX30, DHX32, DHX33, DHX34, DHX35, DHX36, DHX38, DHX40, DHX58,
DHX8, DHX9, DIABLO, DIAPH1, DIAPH3, DICER1, DIDO1, DIMT1, DIO1, DIO2, DIP2A, DIP2B, DIPK1A, DIPK2A, DIRC1, DIS3, DIS3L, DIS3L2, DISP2, DISP3, DIXDC1, DKC1, DKK1, DLAT, DLD,
DLEC1, DLEU1, DLG1, DLG2, DLG3, DLG4, DLG5, DLGAP1, DLGAP4, DLGAP5, DLK2, DLL1, DLL4, DLST, DLX2, DMAC2L, DMAP1, DMC1, DMD, DMGDH, DMKN, DMPK, DMTF1, DMWD, DMXL1,
DMXL2, DNA2, DNAAF1, DNAAF10, DNAAF11, DNAAF19, DNAAF3, DNAAF5, DNAAF6, DNAAF8, DNAAF9, DNAH10, DNAH14, DNAH17, DNAH2, DNAH3, DNAH7, DNAI1, DNAI4, DNAI7, DNAJA1, DNAJA3, DNAJB1, DNAJB11, DNAJB12,
DNAJB13, DNAJB2, DNAJB4, DNAJB5, DNAJB8, DNAJB9, DNAJC1, DNAJC10, DNAJC11, DNAJC14, DNAJC16, DNAJC17, DNAJC19, DNAJC2, DNAJC21, DNAJC22, DNAJC24, DNAJC27, DNAJC28, DNAJC30, DNAJC4, DNAJC5, DNAJC6, DNAJC7, DNAJC9,
DNAL1, DNAL4, DNASE1, DNASE1L3, DNASE2, DNER, DNLZ, DNM1, DNM1L, DNM2, DNMBP, DNMT1, DNMT3A, DNMT3B, DNPEP, DNTTIP1, DNTTIP2, DOC2B, DOCK10, DOCK11, DOCK2, DOCK4, DOCK5, DOCK6, DOCK7,
DOCK8, DOCK9, DOHH, DOK1, DOK2, DOK3, DOK4, DOLK, DOLPP1, DONSON, DOP1A, DORIP1, DOT1L, DPAGT1, DPCD, DPF1, DPF2, DPF3, DPH1, DPH2, DPH3, DPH5, DPH6, DPH7, DPM1,
DPM3, DPP3, DPP4, DPP6, DPP8, DPP9, DPY19L1, DPY19L2, DPY19L3, DPY19L4, DPY30, DPYD, DPYSL2, DPYSL3, DR1, DRAM1, DRAM2, DRAP1, DRC11L, DRC12, DRC2, DRC3, DRC4, DRC9, DRD2,
DRD3, DRD4, DRG2, DSCAML1, DSE, DSEL, DSG2, DSN1, DST, DSTN, DSTYK, DTD1, DTHD1, DTL, DTNA, DTNB, DTNBP1, DTWD1, DTWD2, DTX1, DTX2, DTX3, DTX3L, DTX4, DTYMK,
DUS1L, DUS2, DUS3L, DUS4L, DUSP1, DUSP10, DUSP11, DUSP12, DUSP14, DUSP15, DUSP16, DUSP18, DUSP19, DUSP2, DUSP22, DUSP23, DUSP3, DUSP4, DUSP5, DUSP6, DUSP7, DUSP8, DUT, DVL1, DVL2,
DVL3, DXO, DYM, DYNC1I2, DYNC1LI1, DYNC2H1, DYNC2I1, DYNC2LI1, DYNLL1, DYNLL2, DYNLT1, DYNLT2, DYNLT2B, DYNLT3, DYNLT4, DYRK1A, DYRK1B, DYRK2, DYRK3, DZANK1, DZIP3, E2F1, E2F3, E2F5, E2F6,
E2F7, E2F8, E4F1, EAF1, EAF2, EAPP, EARS2, EBAG9, EBF1, EBF4, EBI3, EBNA1BP2, EBPL, ECD, ECE1, ECE2, ECH1, ECHDC1, ECHDC2, ECI1, ECI2, ECPAS, ECT2, EDAR, EDARADD,
EDC3, EDC4, EDDM3A, EDDM3B, EDEM1, EDEM2, EDEM3, EDF1, EDN1, EDN2, EDNRA, EDRF1, EEA1, EED, EEF1A1, EEF1AKMT1, EEF1AKMT2, EEF1AKMT3, EEF1AKMT4, EEF1AKMT4-ECE2, EEF1B2, EEF1D, EEF1E1, EEF1E1-BLOC1S5, EEF2,
EEF2K, EEF2KMT, EEFSEC, EEIG2, EFCAB13, EFCAB14, EFCAB5, EFCAB6, EFCAB7, EFEMP2, EFHB, EFHC1, EFHD2, EFL1, EFNA3, EFNA4, EFNA5, EFNB2, EFR3B, EFTUD2, EGFL7, EGFR, EGLN2, EGLN3, EGR1,
EGR2, EGR3, EGR4, EHBP1, EHBP1L1, EHD1, EHD3, EHD4, EHF, EHHADH, EHMT1, EHMT2, EI24, EID1, EID2, EID2B, EIF1, EIF1AD, EIF1B, EIF2A, EIF2AK1, EIF2AK2, EIF2AK3, EIF2B1, EIF2B2,
EIF2B3, EIF2B4, EIF2B5, EIF2D, EIF2S1, EIF2S2, EIF2S3, EIF3A, EIF3B, EIF3E, EIF3F, EIF3G, EIF3H, EIF3I, EIF3J, EIF3K, EIF3L, EIF3M, EIF4A1, EIF4A2, EIF4A3, EIF4B, EIF4E, EIF4E2, EIF4EBP1,
EIF4EBP2, EIF4EBP3, EIF4ENIF1, EIF4G1, EIF4G2, EIF4G3, EIF4H, EIF5, EIF5A, EIF5A2, EIF5B, EIF6, EIPR1, ELAC2, ELAPOR1, ELAPOR2, ELAVL1, ELAVL2, ELF1, ELF2, ELF3, ELF4, ELK1, ELK3, ELK4,
ELL, ELL2, ELL3, ELMO1, ELMO2, ELMOD2, ELMOD3, ELOA, ELOB, ELOC, ELOF1, ELOVL2, ELOVL5, ELOVL6, ELP1, ELP2, ELP3, ELP4, ELP5, ELP6, EMB, EMC1, EMC2, EMC3, EMC4,
EMC6, EMC7, EMC8, EMD, EME2, EMG1, EMID1, EMILIN2, EML2, EML3, EML4, EML5, EML6, EMP1, EMP3, EMSY, EMX1, ENC1, ENDOG, ENDOV, ENG, ENGASE, ENKD1, ENKUR, ENO1,
ENO3, ENO4, ENOPH1, ENPP2, ENPP3, ENPP4, ENSA, ENTPD2, ENTPD3, ENTPD4, ENTPD5, ENTPD6, ENTPD7, ENTR1, ENTREP1, ENTREP3, ENY2, EOGT, EOLA1, EOLA2, EOMES, EP300, EP400, EP400P1, EPAS1,
EPB41, EPB41L1, EPB41L2, EPB41L4B, EPB41L5, EPC1, EPC2, EPDR1, EPG5, EPHA10, EPHA2, EPHA4, EPHB1, EPHB3, EPHX1, EPHX2, EPM2A, EPM2AIP1, EPN1, EPN2, EPOP, EPOR, EPRS1, EPS15, EPS15L1,
EPS8, EPS8L2, EPSTI1, ERAL1, ERAP1, ERAP2, ERBB2, ERBB3, ERBB4, ERBIN, ERC1, ERC2, ERCC1, ERCC2, ERCC3, ERCC4, ERCC5, ERCC6L, ERCC6L2, ERCC8, ERF, ERFE, ERG28, ERGIC1, ERGIC2,
ERGIC3, ERH, ERI1, ERI2, ERICH6, ERLEC1, ERLIN1, ERLIN2, ERMAP, ERMARD, ERMN, ERMP1, ERN1, ERO1B, ERP29, ERP44, ERV3-1, ERVK3-1, ESAM, ESCO1, ESCO2, ESD, ESF1, ESM1, ESPL1,
ESPN, ESPNL, ESR1, ESR2, ESRP2, ESRRA, ESS2, ESYT1, ESYT2, ETAA1, ETF1, ETFA, ETFB, ETFBKMT, ETFDH, ETFRF1, ETHE1, ETNK1, ETV1, ETV3, ETV4, ETV5, ETV6, EVI2A, EVI2B,
EVI5L, EVL, EWSR1, EXD2, EXD3, EXO1, EXO5, EXOC1, EXOC2, EXOC3, EXOC4, EXOC5, EXOC6B, EXOC7, EXOC8, EXOG, EXOSC10, EXOSC2, EXOSC3, EXOSC4, EXOSC5, EXOSC6, EXOSC7, EXOSC8, EXOSC9,
EXT1, EXT2, EXTL2, EXTL3, EYA4, EZH1, EZH2, EZR, F10, F11R, F12, F2R, F2RL3, F5, F8, F8A1, FAABTP, FAAH2, FAAP100, FAAP20, FAAP24, FABP5, FABP6, FADD, FADS1,
FADS2, FADS3, FAF1, FAF2, FAH, FAHD1, FAHD2A, FAHD2B, FAIM, FAIM2, FAM107B, FAM110A, FAM114A1, FAM117A, FAM117B, FAM120A, FAM120AOS, FAM120B, FAM131C, FAM133B, FAM135A, FAM13A, FAM13B, FAM149B1, FAM151B,
FAM161A, FAM162A, FAM167A, FAM168A, FAM168B, FAM171A1, FAM174A, FAM174B, FAM177A1, FAM177B, FAM185A, FAM187A, FAM193A, FAM193B, FAM199X, FAM204A, FAM20B, FAM216A, FAM217B, FAM218A, FAM219B, FAM220A, FAM221A, FAM222A, FAM222B,
FAM227A, FAM227B, FAM228B, FAM234A, FAM24B, FAM32A, FAM3A, FAM47E, FAM50B, FAM53A, FAM53B, FAM53C, FAM76A, FAM76B, FAM78A, FAM78B, FAM81A, FAM8A1, FAM91A1, FAN1, FANCA, FANCB, FANCD2, FANCD2OS, FANCE,
FANCF, FANCG, FANCI, FANCL, FANCM, FANK1, FARP1, FARP2, FARS2, FARSA, FAS, FASN, FASTK, FASTKD1, FASTKD3, FASTKD4, FASTKD5, FAT1, FAT2, FAU, FBF1, FBH1, FBL, FBLIM1, FBLN2,
FBN1, FBP1, FBRS, FBXL12, FBXL13, FBXL15, FBXL17, FBXL18, FBXL19, FBXL2, FBXL20, FBXL22, FBXL3, FBXL4, FBXL5, FBXL6, FBXL8, FBXL9P, FBXO10, FBXO11, FBXO15, FBXO16, FBXO2, FBXO21, FBXO24,
FBXO25, FBXO28, FBXO3, FBXO30, FBXO31, FBXO33, FBXO34, FBXO36, FBXO38, FBXO41, FBXO42, FBXO45, FBXO46, FBXO48, FBXO5, FBXO6, FBXO8, FBXO9, FBXW10, FBXW11, FBXW2, FBXW4, FBXW5, FBXW7, FBXW8,
FBXW9, FCER1G, FCER2, FCF1, FCGR2A, FCGRT, FCHO1, FCHO2, FCHSD1, FCHSD2, FCMR, FCRL4, FCRLA, FCSK, FDFT1, FDPS, FDX1, FDX2, FDXACB1, FDXR, FEM1A, FEN1, FER, FERMT3, FERRY3,
FEZ1, FEZ2, FFAR2, FGD2, FGD3, FGF11, FGF18, FGF22, FGF5, FGF7, FGF9, FGFBP2, FGFR1, FGFR4, FGFRL1, FGGY, FGR, FHAD1, FHIP1A, FHIP1B, FHIP2A, FHIP2B, FHIT, FHL3, FHOD1,
FHOD3, FIBCD1, FIBP, FICD, FIGNL1, FILIP1L, FIP1L1, FIRRM, FIS1, FIZ1, FJX1, FKBP10, FKBP11, FKBP14, FKBP15, FKBP1A, FKBP2, FKBP3, FKBP4, FKBP5, FKBP7, FKBP8, FKBPL, FKTN, FLACC1,
FLAD1, FLCN, FLI1, FLII, FLNA, FLNB, FLOT1, FLT3LG, FLT4, FLVCR1, FLVCR2, FLYWCH1, FLYWCH2, FMC1, FMNL1, FMNL2, FMNL3, FMO4, FMO5, FMR1, FN1, FN3KRP, FNBP1, FNDC11, FNDC3A,
FNDC3B, FNDC5, FNIP1, FNIP2, FNTA, FOCAD, FOS, FOSB, FOSL1, FOSL2, FOXA3, FOXG1, FOXJ1, FOXJ2, FOXJ3, FOXK1, FOXK2, FOXL2NB, FOXM1, FOXN2, FOXN3, FOXO3, FOXO6, FOXP1, FOXP2,
FOXP4, FOXRED1, FOXRED2, FPGS, FPGT, FRA10AC1, FRAT2, FRG1, FRMD4B, FRMD6, FRMD8, FRMPD2, FRMPD4, FRRS1, FRS2, FRS3, FRYL, FSAF1, FSCN1, FSCN3, FSD1L, FSD2, FSIP1, FSIP2, FSTL3,
FSTL5, FTCDNL1, FTH1, FTL, FTO, FTSJ1, FTSJ3, FUBP1, FUBP3, FUCA2, FUNDC1, FUNDC2, FURIN, FUS, FUT4, FUT7, FUT8, FUZ, FXN, FXR1, FXR2, FXYD5, FXYD6, FXYD7, FYN,
FYRD1, FYTTD1, FZD1, FZD2, FZD4, FZD5, FZD6, FZD9, FZR1, G0S2, G2E3, G3BP1, G3BP2, G6PC3, G6PD, GAA, GAB1, GAB3, GABARAP, GABARAPL2, GABBR1, GABPA, GABPB1, GAD1, GADD45A,
GADD45B, GADD45G, GAK, GALC, GALE, GALK1, GALK2, GALM, GALNS, GALNT1, GALNT12, GALNT14, GALNT18, GALNT2, GALNT3, GALNT6, GALNT7, GALNT8, GALNT9, GALT, GAN, GANAB, GANC, GAPT, GAPVD1,
GAR1, GARNL3, GARRE1, GARS1, GART, GAS2L3, GAS7, GASK1B, GATA3, GATAD1, GATAD2A, GATAD2B, GATB, GATC, GATD1, GATD3B, GATM, GBA1, GBA2, GBF1, GBP2, GBP4, GBP5, GBP6, GBX1,
GCA, GCAT, GCC1, GCC2, GCDH, GCFC2, GCH1, GCHFR, GCLC, GCLM, GCN1, GCNT1, GCNT2, GCNT3, GCSAM, GCSH, GDA, GDAP1, GDAP2, GDE1, GDF5, GDF9, GDPD1, GDPD5, GDPGP1,
GEM, GEMIN2, GEMIN4, GEMIN5, GEMIN6, GEMIN7, GEMIN8, GEN1, GET1, GET4, GFER, GFI1, GFM1, GFM2, GFOD1, GFOD2, GFPT1, GFPT2, GFRA3, GFUS, GFY, GGA1, GGA2, GGA3, GGACT,
GGCT, GGCX, GGN, GGNBP2, GGPS1, GGT6, GH1, GHDC, GHITM, GHRHR, GHRL, GID4, GID8, GIMAP2, GIMAP7, GIN1, GINM1, GINS1, GINS3, GINS4, GIPC1, GIPC2, GIPR, GIT1, GIT2,
GJA1, GJA3, GK, GK2, GK5, GKAP1, GLA, GLB1L, GLCCI1, GLCE, GLDC, GLE1, GLG1, GLI1, GLIPR1, GLIPR1L1, GLIPR1L2, GLIS3, GLMP, GLOD4, GLRA1, GLRA2, GLRA3, GLRX, GLRX2,
GLRX3, GLRX5, GLS, GLS2, GLT8D1, GLT8D2, GLTP, GLUD1, GLYCTK, GLYR1, GM2A, GMCL1, GMEB1, GMEB2, GMFB, GMFG, GMIP, GMNN, GMPPA, GMPPB, GNA11, GNA12, GNA13, GNA15, GNAI2,
GNAI3, GNAL, GNAS, GNAT1, GNAT2, GNAZ, GNB1, GNB1L, GNB2, GNB5, GNG10, GNG2, GNG4, GNG5, GNG7, GNL1, GNL3, GNLY, GNPAT, GNPDA1, GNPDA2, GNPNAT1, GNPTG, GNS, GOLGA1,
GOLGA3, GOLGA4, GOLGA7, GOLGA8A, GOLGA8B, GOLGA8M, GOLGB1, GOLIM4, GOLM1, GOLM2, GOLPH3, GOLT1B, GON4L, GON7, GOPC, GORAB, GORASP1, GORASP2, GOSR1, GOT1, GOT2, GPAA1, GPALPP1, GPAM, GPANK1,
GPAT3, GPAT4, GPATCH11, GPATCH2, GPATCH2L, GPATCH4, GPATCH8, GPBAR1, GPBP1, GPBP1L1, GPCPD1, GPD2, GPER1, GPHN, GPHRB, GPI, GPKOW, GPM6A, GPN1, GPN3, GPNMB, GPR107, GPR108, GPR132, GPR137
